Organism: Gallus gallus
Source: Gene Ontology annotations
Aspect: cellular component
Evidence codes: IEA electronic annotation; ISS sequence or structural similarity

Genes annotated directly (5):
- HSF1 (heat shock transcription factor 1): located in, IEA; ISS
- PKP1 (plakophilin 1): located in, IEA
- RBFOX1 (RNA binding fox-1 homolog 1): is active in, IEA
- SUMO1 (small ubiquitin-like modifier 1): located in, ISS
- TIA1 (TIA1 cytotoxic granule associated RNA binding protein): located in, IEA

GO term: nuclear stress granule
A dense aggregation in the nucleus composed of proteins and RNAs that appear when the cell is under stress.
Identifier: GO:0097165
Parent terms: is a nuclear ribonucleoprotein granule
